# ZNF419 (zinc finger protein 419)

Organism: Homo sapiens
Source: ChEA3 tissue library, lymphatic
Content: genes co-expressed with the factor in samples of this tissue

Co-expressed genes (300):
MLANA, PSPN, TRAPPC2, MORN3, PLEKHD1, PABIR3, POLG2, ZNF20, DTWD2, POLN, HINFP, PIGP, DUSP28, TRMT10B, ARL11, TMEM116, CLCN2, NUDT19, ZNF250, DDX50P1, KCNG4, ZNF506, MYH7B, RNF222, TMEM170A,
TMEM80, KCNA7, RRP8, SLC9B1, ZNF514, ZNF396, RP11-503N18.5, ZNF490, ETFBKMT, YWHAQP5, MRPS17P1, L2HGDH, ZNF786, PPIAL4G, TAMM41, POU5F1B, DAPP1, RHD, ZNF430, HAP1, ZBTB24, NGLY1, RNF216P1, TSLIG3C, ZNF829,
TARS3, LYRM7, HAUS3, PGBD4, RP11-586D19.1, SLC28A2, PLPP5, RUNDC1, RP11-77H9.1, CA6, ZDHHC24, CRYZL1, SAG, BNIP3P28, FYRD1, ZNF674, CFAP97D1, PPP5D1P, RP11-32B5.1, AC016712.1, ZNF782, CEACAM22P, DDI2, AKAP10, ZNF546,
NBR2, CCDC66, DMC1, CYP4F8, SLC25A33, NOS1, ZNF208, LINC02210, MPV17L, PNPLA1, RP1-34L19.1, ZBTB25, RPL32P3, ASB14, CFAP68, CACNG8, RP11-307A17.2, LMX1B, MTFMT, CPEB3, CTC-539A10.7, ADAM3A, TERB1, KLC3, ZNF394,
RP11-382D8.5, EFCAB5, ATP6V0A2, CTC-281F24.3, XKR6, PCBD2, PRR23C, BBIP1, SLC5A5, PDE6A, ZDHHC8BP, SLC25A53, CCDC157, ZNF620, PAAF1, TRIM38, ZNF554, GOLGA6L22, SLC25A21, HYKK, OMA1, MOBP, RP5-1000K24.2, ZNF527, ZRSR2,
ZNF14, ZNF780B, RP11-365F18.3, SFXN2, FOXL2NB, ASB16, C17orf75, WASF4P, HYPK, C2orf69, KIF6, ZNF793, COA1, CATSPER2, ZBTB26, CENATAC, UNKL, C4orf36, TMPRSS11BNL, CATSPERG, PEX26, MITD1, PIGH, ZNF273, CSTL1,
PCDHGA8, ZNF721, KRABD5, SNX22, BRDT, ZNF7, CMB9-22P13.1, RP11-386I23.1, P2RX5-TAX1BP3, HNRNPA1P54, TMEM78, VMAC, PLA2G2C, GSDMA, IDO2, SLC35D4, SLC25A45, NPHP1, C2orf81, ZNF26, SLC19A4P, CFAP107, C8orf44, WDR17, AC008686.1,
IRGQ, GK5, TBX19, ZKSCAN3, MGC2752, C1orf74, RP11-209M4.1, ZNF770, PRR19, BORCS8, RAD51D, PRR27, ZNF268, RP11-294O2.1, RP11-339B9.1, CLHC1, RP11-566K19.12, GATC, SMIM31, MEIOC, WBP2NL, FAM74A4, SLC15A2, ZNG1A, CRX,
MTERF4, MRO, RPS20P22, PSMG4, ZNF329, TRPM8, SGK3, AC005176.2, TGIF2, MALT1, AL354828.1, AASDH, CCT6A2P, CXorf38, NDE1P2, RP11-346I3.2, SHISAL2A, TRIM73, BNIP3P37, ZNF157, ZNF528, LRRD1, GEMIN2, KRTAP9-6, C20orf144,
C12orf76, RALYL, INTS6, ZNF85, STAG3L4, OGA, RP5-1198O20.5, LDHBP1, PCDHGA6, MAPK8IP2, IZUMO2, NWD1, EPM2AIP1, UQCRHL, PPM1E, MIR9-1HG, STKLD1, ZC3H8, CCDC150, XKR9, RP11-809N15.3, FADS6, ZNF540, IMMP1L, TMEM192,
PPM1K, RPS2P45, SLC52A1, MYL10, FITM2, RP11-644F5.10, C17orf67, BCAS4, C12orf42, CFAP418, NPAP1P3, DISP1, SLC35E3, CLEC2D, MKRN9P, MTND2P12, NVL, SETDB2, TAF8, SLC2A11, ZNF708, RNFT2, AGBL4, ZNF480, RPAIN,
PMCHL1, CLK3, CCT6B, PHLPP2, IGHVII-44-3, AC074019.2, RP11-804M7.1, OPRD1, BTLA, XXBAC-BCX105G6.12, CEP76, BEND2, DNAJC24, WNT9B, RP11-597G23.1, ZNG1B, IARS2P1, PCDHA10, FRRS1L, UBAP1L, ZNF226, PCNX2, RP11-722G7.1, RBM22P2, METTL21A
